# GBX2 (gastrulation brain homeobox 2)

Organism: Homo sapiens
Source: ChEA3 tissue library, muscle
Content: genes co-expressed with the factor in samples of this tissue

Co-expressed genes (300):
NOLC1, ORC1, STIL, EZH2, DBF4, EIF4A3, DDIAS, RRM2, ZNF887P, CDCA8, UBE2S, CDC20, KIF2C, CENPO, TCP1, DEPDC1B, RAET1K, UBE2SP2, HJURP, SGO2, NCAPG, KIF15, UBE2C, RFWD3, BUB3,
SKP2, CNOT9, NUP188, DSCC1, CDCA5, PSRC1, SRRT, NFYA, RAD51, ILF2, KPNA2, TPX2, MCM7, CENPA, SAPCD2, ACTBP11, CIP2A, NUCLEOLIN, HOXB6, NCAPD2, SNRNP40, RP5-1106E3.1, LMNB1, TTLL4, DNMT1,
NCAPH, SP9, RAD54L, TRIP13, MELK, RAD18, APOBEC3B, PLK4, CDCA7, NDC1, FBXO5, GINS2, C18orf54, NUF2, MIS18A, ZNF473, RUMY2, MTFR2, RCC2, CCNE1, CCND3, TUBB4B, UHRF1, FOXO3B, PHB1P11,
SRSF7, ETV4, KIFC1, ATAD2, ACTG1P15, RUMY4, XRCC5, KIF4A, ODC1, HDAC2, SLC10A4, TYMS, SPAG5, BORA, CCT6A, MYBL2, BIRC5, NUDT11, PIMREG, WDR75, NPM1P9, DDX39A, RP11-564D11.3, CLSPN, PAICS,
SKA3, MCM6, SMC2, CCT8, SAE1, WDR3, MCM10, DCLRE1B, AURKA, RUMY1, DHX9, MASTL, ERCC6L, FOXM1, E2F1, CEP72, PIP5K1A, SET, PTBP1, TICRR, ARHGAP19, DUSP12, SACK1D, KCNG3, PRPF4,
UBE2SP1, SLBP, BUB1B, KCNK5, ILF3, CSE1L, YRDC, KIF18A, ARMCX5, MCIDAS, CKAP2L, CDKN2A, HASPIN, CDCA2, ZNF878, CDK6, DNA2, QSOX2, KPNB1, ZWINT, CDC6, RAD51AP1, TMSB15A, XPO5, RP11-424C20.2,
DDX21, NCAPG2, ULBP3, KIF18B, MCM2, TOP3A, FSD1, CDC25C, GTSE1, SCRN1, AC243687.1, PRPSAP2, SUPT16H, EMBP1, GTF2F1, KHSRP, RUMY3, CENPH, SMARCD1, CDK4, CCNA2, RP11-312J18.5, CAD, CENPU, SRSF3,
PPIA, TAF5, CENPW, DLX1, WDHD1, H2AZ1, ZNF286A, FANCB, MSH2, AURKB, INCENP, KIF20B, CDCA4, CNIH2, POLQ, PSMC3IP, U2AF2, RBMXP4, SAMD5, GTF3C4, TMPO, RAD21, THOC3, DSN1, TTK,
ISL2, CENPE, LMNB2, TUBA1B, CBX2, HNRNPF, TACC3, ACTBP9, PACC1, RACGAP1, DHX33, SNRPB, MKI67, PRPF38A, MAD2L1, ENTR1, RAE1, NCAPD3, RP11-134K13.2, RRP1B, CCNB1, C9orf40, PRR11, TIMELESS, RFC3,
RFC2, PLK1, CDC20P1, ALYREF, GINS4, ARHGAP11A, TOP1, PDCD11, DDX27, TEDC2, NUP50, HOXB8, POLD1, HNRNPA1P52, HNRNPKP4, NGFR, DDX20, ESPL1, FBL, NUP205, RP11-320N7.1, NUSAP1, XRCC6, CDK1, CCNJ,
BLM, CCT5, CIMIP2A, PRAME, NBPF4, MAGEA11, ODF2, KIF23, EMB, GART, KIF14, KIF11, POC1A, RP11-760D2.10, RP11-325P15.2, NASP, RCC1, RAB39A, ANP32B, ZWILCH, TOE1, PHF5A, TK1, GLMN, YTHDF2,
ZNHIT6, TRIM36, RAD54B, NEMP1, GINS1, KHDRBS1, PASK, DBF4P1, CHEK1, HDAC1, MRGBP, BUB1, MTBP, GPRIN1, ARL6IP1, CCDC138, HNRNPM, CCDC15, TUBB, RECQL4, RUVBL1, GATAD2A, DNAJA1, GMNN, TOP1MT
